Phenotype: eye-antennal disc
Species: Drosophila melanogaster
Database: FlyBase phenotype annotations (phenotypic class, or the anatomical structure affected)
Description: Imaginal disc that, in the adults, gives rise to the eye, antenna, head capsule (including all bristles and external membranes) and the maxillary palps (Cohen, 1993).
Identifier: FBbt:00001766
Parent terms: is a imaginal disc
Child terms with annotated genes: antennal disc (12); eye disc (297); eye-antennal disc epithelium proper (1)

Genes whose perturbation gives this phenotype (85):
- ecd (ecdysoneless): ecd<1> (somatic clone - tissue specific, third instar larval stage, heat sensitive) PMID:33444449; ecd<l(3)23> (somatic clone - tissue specific, third instar larval stage) PMID:33444449; ecd<Δ> (somatic clone - tissue specific, third instar larval stage) PMID:33444449; 1 more
- Tsc1 (Tsc1): Tsc1<unspecified> (somatic clone) PMID:11348591
- bowl (brother of odd with entrails limited): bowl<1> (somatic clone) PMID:18662773
- N (Notch): N<l1N-ts1> (heat sensitive) PMID:18639538; N<l1N-ts1> PMID:2792755; N<l1N-ts1> PMID:12967560; 1 more
- mcd (microdiscs): mcd<1602> PMID:17248839
- Ire1 (Inositol-requiring enzyme-1): Ire1<f02170> (somatic clone) PMID:37924514
- E(z) (Enhancer of zeste): E(z)<5> PMID:17248839
- InR (Insulin-like receptor): InR<93Dj-4> PMID:8603594; InR<93Dj-1> PMID:8603594; InR<E19> PMID:8603594
- lace (lace): lace<k05305> PMID:10490662; lace<2> PMID:10490662
- Chi (Chip): Chi<45F> (somatic clone - Minute background, third instar larval stage) PMID:20040493
- Snap29 (Synaptosomal-associated protein 29kDa): Snap29<B6-21> (somatic clone, third instar larval stage) PMID:25551675
- aop (anterior open): aop<e2d> (embryonic stage) PMID:8575295
- Rab5 (Rab5): Rab5<2> (somatic clone) PMID:16258546
- sgl (sugarless): sgl<SG9> PMID:9272947; sgl<A31> PMID:9272947
- stg (string): stg<hs.PE2> PMID:9441685
- Dronc (Death regulator Nedd2-like caspase): Dronc<2> (somatic clone) PMID:22555454; Dronc<51> (somatic clone) PMID:22555454; Dronc<I24> (somatic clone) PMID:22555454; 1 more
- Atg14 (Autophagy-related 14): Atg14<Δ5.2> (somatic clone, third instar larval stage) PMID:28077876
- l(2)gd1 (lethal (2) giant discs 1): l(2)gd1<1> PMID:4994924
- dlt (discs lost): dlt<C1> PMID:14667407; dlt<A1> PMID:14667407
- Antp (Antennapedia): Antp<hs.PZ> PMID:9023985
- pnr (pannier): pnr<VX6> (larval stage, somatic clone) PMID:38588419
- Awh (Arrowhead): Awh<1>
- Delta (delta): Delta<RF> (heat sensitive) PMID:7619731
- tefu (telomere fusion): tefu<atm-8> (heat sensitive) PMID:15296750
- mnd (minidiscs): mnd<1> PMID:17248839
- hth (homothorax): hth<B2> (somatic clone - Minute background, third instar larval stage) PMID:20040493; hth<Meis1-P2> (somatic clone, ventral) PMID:9450936; hth<P1-Δ15> (somatic clone, ventral) PMID:9450936; 1 more
- scrib (scribble): scrib<673> (somatic clone) PMID:21399659; scrib<unspecified> (somatic clone) PMID:16150723; scrib<1> (somatic clone) PMID:19289090; 3 more
- Ras85D (Ras oncogene at 85D): Ras85D<V12.ey> (third instar larval stage, temperature conditional) PMID:9389658
- Atg13 (Autophagy-related 13): Atg13<Δ81> (somatic clone, third instar larval stage) PMID:28077876
- did (diminished discs): did<1> PMID:17248839
- Mad (Mothers against dpp): Mad<18-3> PMID:8681796; Mad<17-3> PMID:8681796; Mad<8-2> PMID:8681796; 9 more
- E2f1 (E2F transcription factor 1): E2f1<07172> PMID:8670871; E2f1<rM729> PMID:8670871
- sqa (spaghetti-squash activator): sqa<f01512> (larval stage, somatic clone) PMID:28708823
- RpS3 (Ribosomal protein S3): RpS3<prv9> PMID:9539436
- osa (osa): osa<308> (somatic clone) PMID:9271118
- Su(H) (Suppressor of Hairless): Su(H)<IB115> PMID:1617730; Su(H)<8> PMID:1617730; Su(H)<8> PMID:10662650; 3 more
- hyd (hyperplastic discs): hyd<1> (heat sensitive) PMID:402295
- l(2)talc (lethal (2) tumorous antennal, labial, clypeo-labral imaginal discs): l(2)talc<k10622> PMID:8224829
- er (erupt): er<1>
- tfd: tfd<1> (larval stage)
- dlg1 (discs large 1): dlg1<14> PMID:16753569
- CycE (Cyclin E): CycE<I.hs.2sev> PMID:10790398; CycE<hs.PR> PMID:7588070
- toy (twin of eyeless): toy<hdl> PMID:11861484; toy<hdl> PMID:19484263
- Pka-C1 (Protein kinase, cAMP-dependent, catalytic subunit 1): Pka-C1<k08918> PMID:8681796
- Syx7 (Syntaxin 7): Syx7<1> (somatic clone) PMID:16258546; Syx7<1> (ectopic, somatic clone) PMID:16258546
- zip (zipper): zip<2> (larval stage, somatic clone) PMID:28708823
- Orc1 (Origin recognition complex subunit 1): Orc1<hs.PA> (posterior) PMID:10228158
- wg (wingless): wg<l-12> PMID:7671795
- Pen (Pendulin): oho31<k14401b> (larval stage) PMID:7790349
- TSG101 (Tumor susceptibility gene 101): TSG101<2> (cell non-autonomous, somatic clone) PMID:16256744
- hh (hedgehog): hh<ts2> PMID:9428415
- lz (lozenge): lz<3> (P-stage) PMID:1935697
- dpp (decapentaplegic): dpp<d-blk> PMID:8681796; dpp<Act5C.PD> PMID:7969450
- ey (eyeless): ey<D> PMID:19484263; ey<D> PMID:11861484; ey<2> PMID:9584118; 2 more
- Diap1 (Death-associated inhibitor of apoptosis 1): Diap1<RING.GMR> PMID:8548811
- Vps36 (Vacuolar protein sorting 36): Vps36<L5212> (somatic clone, third instar larval stage) PMID:19132102
- eya (eyes absent): eya<4>
- Abd-B (Abdominal B): Abd-B<iab7-SGA>
- ato (atonal): ato<1> PMID:8196767; ato<1> PMID:7635049
- dac (dachshund): dac<P> PMID:7821215; dac<3> PMID:7821215; dac<1> PMID:7821215
- Vps25 (Vacuolar protein sorting 25): Vps25<N55> (cell autonomous, somatic clone, third instar larval stage) PMID:19132102; Vps25<N55> (cell non-autonomous, somatic clone, third instar larval stage) PMID:19132102; Vps25<A3> (third instar larval stage) PMID:25551675
- dally (division abnormally delayed): dally<ΔP-14> PMID:8582281; dally<06464> PMID:8582281; dally<ΔP-48> PMID:8582281
- Ubx (Ultrabithorax): Ubx<hs.PM> PMID:9023985
- hep (hemipterous): hep<r75> PMID:10556069
- mask (multiple ankyrin repeats single KH domain): mask<10.22> (somatic clone) PMID:11782402
- Csk (C-terminal Src kinase): Csk<j1D8> (somatic clone) PMID:15254235
- chinmo (Chronologically inappropriate morphogenesis): chinmo<unspecified> (somatic clone - Minute background) PMID:20412771
- Brms1 (BRMS1 transcriptional repressor): Brms1<unspecified> PMID:23707898
- eyg (eyegone): eyg<P20MD1> (somatic clone) PMID:14702038; eyg<158M26> PMID:14702038; eyg<M3-12> PMID:12756177; 2 more
- upd1 (unpaired 1): upd1<GMR.PB> PMID:12204282
- lsn (larsen): lsn<5F3-8> (cell autonomous, cell non-autonomous, somatic clone, third instar larval stage) PMID:19132102
- ex (expanded): ex<e1> PMID:8269855; ex<l2ey>; ex<697> (third instar larval stage)
- su(f) (suppressor of forked): su(f)<8> (anterior, heat sensitive) PMID:10354470
- Hrs (Hepatocyte growth factor regulated tyrosine kinase substrate): Hrs<D28> (somatic clone) PMID:16258546
- Uba1 (Ubiquitin activating enzyme 1): Uba1<D6> (somatic clone, third instar larval stage, heat sensitive) PMID:18045837; Uba1<H33> (somatic clone, third instar larval stage, heat sensitive) PMID:18045837
- ttk (tramtrack): ttk<88.GMR.Tag:MYC> PMID:9267026
- Utx (Utx histone demethylase): Utx<1> (somatic clone) PMID:20212086
- mxc (multi sex combs): mxc<1> PMID:9691040; mxc<16a-1> PMID:9691040
- sqh (spaghetti squash): sqh<RLC.GFP(S65T)> (third instar larval stage, conditional) PMID:28708823
- ss (spineless): ss<a> PMID:1935697; ss<a> PMID:9023985
- Vps15 (Vacuolar protein sorting 15): Vps15<5> (larval stage, somatic clone) PMID:29084199
- prod (proliferation disrupter): prod<k08810> PMID:8224829
- Mer (Merlin): Mer<4> (third instar larval stage)
- qrt (quartet): qrt<1> PMID:17248839
- Fas2 (Fasciclin 2): Fas2<HSA.1> PMID:9256463

Further genes annotated to more specific terms (249):
kuz, RnrL, Inx2, Schip1, Hsp83, Mbs, CCT4, mirr, bel, Hsc70-4, bun, Vav, Egfr, so, Axn, csw, arr, Ubr3, mRpL45, ATPsynD, wts, kto, Bar, Rca1, AP-2mu,
shi, MENE-Z33, JV47, drosha, DCP2, puc, Kr, sdk, hfp, CDase, Parp1, cnk, Kap-alpha3, tkv, Stam, Arp2, Tgi, hook, wdb, Pp1-87B, CycA, grim, Magi, okr, br,
slmb, vito, dve, pasha, Mitf, Doa, fzr, MENE-LL7, Kdm5, mRpL4, Traf4, Vha55, SCCRO4, smo, PolrMT, Coq2, mtm, aux, Myt1, sgg, lilli, dia, AP-2alpha, shg, Atx2,
Nct, baz, CSN1b, amos, MENE-DD3, MENE-GG12, mei-41, JR107, yki, MENE-W12, Vps45, CG11426, Usp47, pnt, mTor, WASp, Rab11, emei, mor, Skp2, Alg3, ro, peb, capt, svp,
put, ND-PDSW, sty, Cul1, Dark, JV166, JV212, mof, rh, l(2)gl, shrb, p53, sno, MAGE, ago, Ciao1, Dr, spi, dup, Dcp-1, trx, JR8, Gmd, MENE-WW14, Cchl,
mRpL17, Rok, Egm, lqf, Dcr-1, Rbsn-5, heca, Dp, mop, CG1317, chic, lin, pie, emc, mir-8, sv, skd, Vps4, Pten, Psn, Nos, usp, ft, par-1, Egfr::tor,
shtd, BRWD3, Nedd8, 2033, cos, sev::tor, DCTN1-p150, ptc, CtBP, nmo, aPKC, sca, pros, Sce, mrn, Ret, COX5A, Dic61B, rst, MENE-MM15, RNaseZ, Optix, gig, Cks85A, MENE(3R)-E,
wt, klar, VhaSFD, gish, JV282, crb, rux, APP-BP1, Dg, MENE(3R)-A, Pi3K59F, dgo, Hrb27C, nej, mbt, dsh, da, LanA, ci, Myb, lok, aos, bdg, spin, Jra,
L, Rala, oph, msn, Caf1-55, Vps28, Pc, sds22, cln, SCCRO, sav, trr, cutlet, Stat92E, foi, S6kII, Vha68-2, bi, eIF3e, lqfR, rpr, gl, CkIalpha, Med, Dref,
sesB, hid, hpo, PolG1, GatA, Lam, unk, ArgRS-m, mre11, PolE2, MENE-X46, Atg1, Drice, Rho1, mib1, msk, rdx, pcm, Sos, brm, Pak, rin, SMC6, Rbf
